# TG(22:0/18:3(6Z,9Z,12Z)/18:2(9Z,12Z))

Organism: Homo sapiens
Source: Harmonizome dataset HMDB Metabolites of Enzymes
Set type: metabolite
Association: protein-metabolite associations by manual literature curation
Measurement: association by literature curation

Genes (34):
- PNPLA3 (patatin like domain 3, 1-acylglycerol-3-phosphate O-acyltransferase)
- CPT2 (carnitine palmitoyltransferase 2)
- MTTP (microsomal triglyceride transfer protein)
- PNLIPRP1 (pancreatic lipase related protein 1)
- LIPC (lipase C, hepatic type)
- DGAT1 (diacylglycerol O-acyltransferase 1)
- PNLIPRP2 (pancreatic lipase related protein 2 (gene/pseudogene))
- MOGAT1 (monoacylglycerol O-acyltransferase 1)
- LIPG (lipase G, endothelial type)
- APOA5 (apolipoprotein A5)
- APOE (apolipoprotein E)
- APOC3 (apolipoprotein C3)
- LIPE (lipase E, hormone sensitive type)
- APOA1 (apolipoprotein A1)
- MOGAT3 (monoacylglycerol O-acyltransferase 3)
- PNLIP (pancreatic lipase)
- LIPA (lipase A, lysosomal acid type)
- LPL (lipoprotein lipase)
- CD36 (CD36 molecule (CD36 blood group))
- CPT1B (carnitine palmitoyltransferase 1B)
- CEL (carboxyl ester lipase)
- PNPLA4 (patatin like domain 4, phospholipase and triacylglycerol lipase)
- DGAT2 (diacylglycerol O-acyltransferase 2)
- CPT1A (carnitine palmitoyltransferase 1A)
- MGLL (monoglyceride lipase)
- APOA4 (apolipoprotein A4)
- MOGAT2 (monoacylglycerol O-acyltransferase 2)
- PLB1 (phospholipase B1)
- CETP (cholesteryl ester transfer protein)
- APOB (apolipoprotein B)
- LIPF (lipase F, gastric type)
- CES1 (carboxylesterase 1)
- SLC27A1 (solute carrier family 27 member 1)
- P4HB (prolyl 4-hydroxylase subunit beta)

Link: http://www.hmdb.ca/metabolites/HMDB46666
